colony appearance: normal (part 2 of 4)
Candida albicans SC5314, Candida Genome Database phenotype annotations

The appearance of colonies of cells growing on a solid substrate.

Child terms with annotated genes: colony appearance: normal (sodium) (1)

Genes whose perturbation gives this phenotype, continued:
- CAALFM_C503470CA: null, homozygous diploid, systematic mutation set, solid Spider medium, Morphology (M) score represents relative sizes of central and peripheral regions of colony PMID:20543849
- RHB1: null, homozygous diploid, systematic mutation set, solid Spider medium, Morphology (M) score represents relative sizes of central and peripheral regions of colony PMID:20543849
- DAC1: null, homozygous diploid, systematic mutation set, solid Spider medium, Morphology (M) score represents relative sizes of central and peripheral regions of colony PMID:20543849
- EVP1: null, homozygous diploid, systematic mutation set, solid Spider medium, Morphology (M) score represents relative sizes of central and peripheral regions of colony PMID:20543849
- FGR27: null, homozygous diploid, systematic mutation set, solid Spider medium, Morphology (M) score represents relative sizes of central and peripheral regions of colony PMID:20543849
- MTS1: null, homozygous diploid, systematic mutation set, solid Spider medium, Morphology (M) score represents relative sizes of central and peripheral regions of colony PMID:20543849
- OP4: null, homozygous diploid, systematic mutation set, solid Spider medium, Morphology (M) score represents relative sizes of central and peripheral regions of colony PMID:20543849
- CIS301: null, homozygous diploid, systematic mutation set, solid Spider medium, Morphology (M) score represents relative sizes of central and peripheral regions of colony PMID:20543849
- CAALFM_C407040WA: null, homozygous diploid, systematic mutation set, solid Spider medium, Morphology (M) score represents relative sizes of central and peripheral regions of colony PMID:20543849
- CAALFM_C301900CA: null, homozygous diploid, systematic mutation set, solid Spider medium, Morphology (M) score represents relative sizes of central and peripheral regions of colony PMID:20543849
- SAP3: null, homozygous diploid, systematic mutation set, solid Spider medium, Morphology (M) score represents relative sizes of central and peripheral regions of colony PMID:20543849
- KIN2: null, homozygous diploid, systematic mutation set, solid Spider medium, Morphology (M) score represents relative sizes of central and peripheral regions of colony PMID:20543849
- CIS2: null, homozygous diploid, systematic mutation set, solid Spider medium, Morphology (M) score represents relative sizes of central and peripheral regions of colony PMID:20543849
- CAALFM_C107220WA: null, homozygous diploid, systematic mutation set, solid Spider medium, Morphology (M) score represents relative sizes of central and peripheral regions of colony PMID:20543849
- CAALFM_C104960CA (SCF ubiquitin ligase complex subunit): null, homozygous diploid, systematic mutation set, solid Spider medium, Morphology (M) score represents relative sizes of central and peripheral regions of colony PMID:20543849
- ATG15: null, homozygous diploid, systematic mutation set, solid Spider medium, Morphology (M) score represents relative sizes of central and peripheral regions of colony PMID:20543849
- CAALFM_C110810WA (uncharacterized protein): null, homozygous diploid, systematic mutation set, solid Spider medium, Morphology (M) score represents relative sizes of central and peripheral regions of colony PMID:20543849
- CRZ1: null, homozygous diploid, systematic mutation set, solid Spider medium, Morphology (M) score represents relative sizes of central and peripheral regions of colony PMID:20543849
- C1_13530W_A: null, homozygous diploid, systematic mutation set, solid Spider medium, Morphology (M) score represents relative sizes of central and peripheral regions of colony PMID:20543849
- SEF1: null, homozygous diploid, systematic mutation set, solid Spider medium, Morphology (M) score represents relative sizes of central and peripheral regions of colony PMID:20543849
- CAALFM_CR02800CA: null, homozygous diploid, systematic mutation set, solid Spider medium, Morphology (M) score represents relative sizes of central and peripheral regions of colony PMID:20543849
- PHO100: null, homozygous diploid, systematic mutation set, solid Spider medium, Morphology (M) score represents relative sizes of central and peripheral regions of colony PMID:20543849
- TGL99: null, homozygous diploid, systematic mutation set, solid Spider medium, Morphology (M) score represents relative sizes of central and peripheral regions of colony PMID:20543849
- CAALFM_C202530WA: null, homozygous diploid, systematic mutation set, solid Spider medium, Morphology (M) score represents relative sizes of central and peripheral regions of colony PMID:20543849
- CAALFM_C110500WA (uncharacterized protein): null, homozygous diploid, systematic mutation set, solid Spider medium, Morphology (M) score represents relative sizes of central and peripheral regions of colony PMID:20543849
- EMP46: null, homozygous diploid, systematic mutation set, solid Spider medium, Morphology (M) score represents relative sizes of central and peripheral regions of colony PMID:20543849
- CAALFM_C206350CA: null, homozygous diploid, systematic mutation set, solid Spider medium, Morphology (M) score represents relative sizes of central and peripheral regions of colony PMID:20543849
- PIKALPHA: null, homozygous diploid, systematic mutation set, solid Spider medium, Morphology (M) score represents relative sizes of central and peripheral regions of colony PMID:20543849
- CAALFM_C402920WA: null, homozygous diploid, systematic mutation set, solid Spider medium, Morphology (M) score represents relative sizes of central and peripheral regions of colony PMID:20543849
- CAALFM_CR05130CA (uncharacterized protein): null, homozygous diploid, systematic mutation set, solid Spider medium, Morphology (M) score represents relative sizes of central and peripheral regions of colony PMID:20543849
- CAALFM_C103990WA: null, homozygous diploid, systematic mutation set, solid Spider medium, Morphology (M) score represents relative sizes of central and peripheral regions of colony PMID:20543849
- FCR1: null, homozygous diploid, systematic mutation set, solid Spider medium, Morphology (M) score represents relative sizes of central and peripheral regions of colony PMID:20543849
- CAALFM_C203490CA: null, homozygous diploid, systematic mutation set, solid Spider medium, Morphology (M) score represents relative sizes of central and peripheral regions of colony PMID:20543849
- CAALFM_C600260WA (ubiquitin-conjugating protein): null, homozygous diploid, systematic mutation set, solid Spider medium, Morphology (M) score represents relative sizes of central and peripheral regions of colony PMID:20543849
- C1_12860C_A: null, homozygous diploid, systematic mutation set, solid Spider medium, Morphology (M) score represents relative sizes of central and peripheral regions of colony PMID:20543849
- CAALFM_C402240CA: null, homozygous diploid, systematic mutation set, solid Spider medium, Morphology (M) score represents relative sizes of central and peripheral regions of colony PMID:20543849
- VAN1: null, homozygous diploid, systematic mutation set, solid Spider medium, Morphology (M) score represents relative sizes of central and peripheral regions of colony PMID:20543849
- HCH1: null, homozygous diploid, systematic mutation set, solid Spider medium, Morphology (M) score represents relative sizes of central and peripheral regions of colony PMID:20543849
- PGA5: null, homozygous diploid, systematic mutation set, solid Spider medium, Morphology (M) score represents relative sizes of central and peripheral regions of colony PMID:20543849
- CAALFM_C113820CA: null, homozygous diploid, systematic mutation set, solid Spider medium, Morphology (M) score represents relative sizes of central and peripheral regions of colony PMID:20543849
- IFA14 (Ifa14p): null, homozygous diploid, systematic mutation set, solid Spider medium, Morphology (M) score represents relative sizes of central and peripheral regions of colony PMID:20543849
- CAALFM_C207270WA (uncharacterized protein): null, homozygous diploid, systematic mutation set, solid Spider medium, Morphology (M) score represents relative sizes of central and peripheral regions of colony PMID:20543849
- FRE3: null, homozygous diploid, systematic mutation set, solid Spider medium, Morphology (M) score represents relative sizes of central and peripheral regions of colony PMID:20543849
- CAALFM_C405810WA: null, homozygous diploid, systematic mutation set, solid Spider medium, Morphology (M) score represents relative sizes of central and peripheral regions of colony PMID:20543849
- CAALFM_C504940WA: null, homozygous diploid, systematic mutation set, solid Spider medium, Morphology (M) score represents relative sizes of central and peripheral regions of colony PMID:20543849
- FLO9: null, homozygous diploid, systematic mutation set, solid Spider medium, Morphology (M) score represents relative sizes of central and peripheral regions of colony PMID:20543849
- UGA32: null, homozygous diploid, systematic mutation set, solid Spider medium, Morphology (M) score represents relative sizes of central and peripheral regions of colony PMID:20543849
- DFG5: null, homozygous diploid, systematic mutation set, solid Spider medium, Morphology (M) score represents relative sizes of central and peripheral regions of colony PMID:20543849
- ZRT101: null, homozygous diploid, systematic mutation set, solid Spider medium, Morphology (M) score represents relative sizes of central and peripheral regions of colony PMID:20543849
- PRA1: null, homozygous diploid, systematic mutation set, solid Spider medium, Morphology (M) score represents relative sizes of central and peripheral regions of colony PMID:20543849
- OSH3: null, homozygous diploid, systematic mutation set, solid Spider medium, Morphology (M) score represents relative sizes of central and peripheral regions of colony PMID:20543849
- CAALFM_CR09560CA: null, homozygous diploid, systematic mutation set, solid Spider medium, Morphology (M) score represents relative sizes of central and peripheral regions of colony PMID:20543849
- CAALFM_C104460CA: null, homozygous diploid, systematic mutation set, solid Spider medium, Morphology (M) score represents relative sizes of central and peripheral regions of colony PMID:20543849
- CAALFM_C101010WA: null, homozygous diploid, systematic mutation set, solid Spider medium, Morphology (M) score represents relative sizes of central and peripheral regions of colony PMID:20543849
- CAALFM_C701910CA: null, homozygous diploid, systematic mutation set, solid Spider medium, Morphology (M) score represents relative sizes of central and peripheral regions of colony PMID:20543849
- CAALFM_C203290WA: null, homozygous diploid, systematic mutation set, solid Spider medium, Morphology (M) score represents relative sizes of central and peripheral regions of colony PMID:20543849
- FPG1: null, homozygous diploid, systematic mutation set, solid Spider medium, Morphology (M) score represents relative sizes of central and peripheral regions of colony PMID:20543849
- GAL4: null, homozygous diploid, systematic mutation set, solid Spider medium, Morphology (M) score represents relative sizes of central and peripheral regions of colony PMID:20543849
- UBC7: null, homozygous diploid, systematic mutation set, solid Spider medium, Morphology (M) score represents relative sizes of central and peripheral regions of colony PMID:20543849
- SAP6 (aspartyl protease SAP6): null, homozygous diploid, systematic mutation set, solid Spider medium, Morphology (M) score represents relative sizes of central and peripheral regions of colony PMID:20543849
- CAALFM_C404360WA: null, homozygous diploid, systematic mutation set, solid Spider medium, Morphology (M) score represents relative sizes of central and peripheral regions of colony PMID:20543849
- CAALFM_CR04490CA: null, homozygous diploid, systematic mutation set, solid Spider medium, Morphology (M) score represents relative sizes of central and peripheral regions of colony PMID:20543849
- HWP2: null, homozygous diploid, systematic mutation set, solid Spider medium, Morphology (M) score represents relative sizes of central and peripheral regions of colony PMID:20543849
- C5_02400W_A: null, homozygous diploid, systematic mutation set, solid Spider medium, Morphology (M) score represents relative sizes of central and peripheral regions of colony PMID:20543849
- ARL3: null, homozygous diploid, systematic mutation set, solid Spider medium, Morphology (M) score represents relative sizes of central and peripheral regions of colony PMID:20543849
- CAALFM_C500530WA: null, homozygous diploid, systematic mutation set, solid Spider medium, Morphology (M) score represents relative sizes of central and peripheral regions of colony PMID:20543849
- CAALFM_C209070CA: null, homozygous diploid, systematic mutation set, solid Spider medium, Morphology (M) score represents relative sizes of central and peripheral regions of colony PMID:20543849
- FCY2: null, homozygous diploid, systematic mutation set, solid Spider medium, Morphology (M) score represents relative sizes of central and peripheral regions of colony PMID:20543849
- PGA32: null, homozygous diploid, systematic mutation set, solid Spider medium, Morphology (M) score represents relative sizes of central and peripheral regions of colony PMID:20543849
- CSK1: null, homozygous diploid, systematic mutation set, solid Spider medium, Morphology (M) score represents relative sizes of central and peripheral regions of colony PMID:20543849
- FGR22: null, homozygous diploid, systematic mutation set, solid Spider medium, Morphology (M) score represents relative sizes of central and peripheral regions of colony PMID:20543849
- PGA7: null, homozygous diploid, systematic mutation set, solid Spider medium, Morphology (M) score represents relative sizes of central and peripheral regions of colony PMID:20543849
- CAALFM_C104640WA: null, homozygous diploid, systematic mutation set, solid Spider medium, Morphology (M) score represents relative sizes of central and peripheral regions of colony PMID:20543849
- CAALFM_C601350WA: null, homozygous diploid, systematic mutation set, solid Spider medium, Morphology (M) score represents relative sizes of central and peripheral regions of colony PMID:20543849
- CAALFM_C111140WA: null, homozygous diploid, systematic mutation set, solid Spider medium, Morphology (M) score represents relative sizes of central and peripheral regions of colony PMID:20543849
- ERG5: null, homozygous diploid, systematic mutation set, solid Spider medium, Morphology (M) score represents relative sizes of central and peripheral regions of colony PMID:20543849
- MNS1 (mannosyl-oligosaccharide 1,2-alpha-mannosidase): null, homozygous diploid, systematic mutation set, solid Spider medium, Morphology (M) score represents relative sizes of central and peripheral regions of colony PMID:20543849
- CAALFM_C106160WA: null, homozygous diploid, systematic mutation set, solid Spider medium, Morphology (M) score represents relative sizes of central and peripheral regions of colony PMID:20543849
- CAALFM_C703140WA: null, homozygous diploid, systematic mutation set, solid Spider medium, Morphology (M) score represents relative sizes of central and peripheral regions of colony PMID:20543849
- HQD2: null, homozygous diploid, systematic mutation set, solid Spider medium, Morphology (M) score represents relative sizes of central and peripheral regions of colony PMID:20543849
- CAALFM_CR01170WA: null, homozygous diploid, systematic mutation set, solid Spider medium, Morphology (M) score represents relative sizes of central and peripheral regions of colony PMID:20543849
- ZCF24 (Zcf24p): null, homozygous diploid, systematic mutation set, solid Spider medium, Morphology (M) score represents relative sizes of central and peripheral regions of colony PMID:20543849
- LIP2: null, homozygous diploid, systematic mutation set, solid Spider medium, Morphology (M) score represents relative sizes of central and peripheral regions of colony PMID:20543849
- CAALFM_C504410CA: null, homozygous diploid, systematic mutation set, solid Spider medium, Morphology (M) score represents relative sizes of central and peripheral regions of colony PMID:20543849
- SNF12: null, homozygous diploid, systematic mutation set, solid Spider medium, Morphology (M) score represents relative sizes of central and peripheral regions of colony PMID:20543849
- IFA21: null, homozygous diploid, systematic mutation set, solid Spider medium, Morphology (M) score represents relative sizes of central and peripheral regions of colony PMID:20543849
- PRC2: null, homozygous diploid, systematic mutation set, solid Spider medium, Morphology (M) score represents relative sizes of central and peripheral regions of colony PMID:20543849
- CAALFM_C302760CA: null, homozygous diploid, systematic mutation set, solid Spider medium, Morphology (M) score represents relative sizes of central and peripheral regions of colony PMID:20543849
- CAALFM_C503260CA: null, homozygous diploid, systematic mutation set, solid Spider medium, Morphology (M) score represents relative sizes of central and peripheral regions of colony PMID:20543849
- CUP9: null, homozygous diploid, systematic mutation set, solid Spider medium, Morphology (M) score represents relative sizes of central and peripheral regions of colony PMID:20543849
- FRP2: null, homozygous diploid, systematic mutation set, solid Spider medium, Morphology (M) score represents relative sizes of central and peripheral regions of colony PMID:20543849
- ADP1: null, homozygous diploid, systematic mutation set, solid Spider medium, Morphology (M) score represents relative sizes of central and peripheral regions of colony PMID:20543849
- LIP10: null, homozygous diploid, systematic mutation set, solid Spider medium, Morphology (M) score represents relative sizes of central and peripheral regions of colony PMID:20543849
- IFD3: null, homozygous diploid, systematic mutation set, solid Spider medium, Morphology (M) score represents relative sizes of central and peripheral regions of colony PMID:20543849
- CAALFM_CR04350CA: null, homozygous diploid, systematic mutation set, solid Spider medium, Morphology (M) score represents relative sizes of central and peripheral regions of colony PMID:20543849
- CAALFM_C600660CA: null, homozygous diploid, systematic mutation set, solid Spider medium, Morphology (M) score represents relative sizes of central and peripheral regions of colony PMID:20543849
- RAD32 (DNA-directed DNA polymerase eta): null, homozygous diploid, systematic mutation set, solid Spider medium, Morphology (M) score represents relative sizes of central and peripheral regions of colony PMID:20543849
- ENA21: null, homozygous diploid, systematic mutation set, solid Spider medium, Morphology (M) score represents relative sizes of central and peripheral regions of colony PMID:20543849
- PDR6: null, homozygous diploid, systematic mutation set, solid Spider medium, Morphology (M) score represents relative sizes of central and peripheral regions of colony PMID:20543849
- RAV2: null, homozygous diploid, systematic mutation set, solid Spider medium, Morphology (M) score represents relative sizes of central and peripheral regions of colony PMID:20543849
- PRM1: null, homozygous diploid, systematic mutation set, solid Spider medium, Morphology (M) score represents relative sizes of central and peripheral regions of colony PMID:20543849
- CAALFM_C104150CA: null, homozygous diploid, systematic mutation set, solid Spider medium, Morphology (M) score represents relative sizes of central and peripheral regions of colony PMID:20543849
- ABP1: null, homozygous diploid, systematic mutation set, solid Spider medium, Morphology (M) score represents relative sizes of central and peripheral regions of colony PMID:20543849
- CAALFM_C401290WA: null, homozygous diploid, systematic mutation set, solid Spider medium, Morphology (M) score represents relative sizes of central and peripheral regions of colony PMID:20543849
- STE3: null, homozygous diploid, systematic mutation set, solid Spider medium, Morphology (M) score represents relative sizes of central and peripheral regions of colony PMID:20543849
- CDC19: null, homozygous diploid, systematic mutation set, solid Spider medium, Morphology (M) score represents relative sizes of central and peripheral regions of colony PMID:20543849
- PST3: null, homozygous diploid, systematic mutation set, solid Spider medium, Morphology (M) score represents relative sizes of central and peripheral regions of colony PMID:20543849
- CAALFM_C602810CA: null, homozygous diploid, systematic mutation set, solid Spider medium, Morphology (M) score represents relative sizes of central and peripheral regions of colony PMID:20543849
- TLO1: overexpression, homozygous diploid, classical genetics, Spider medium, expression of TLO1 restores wild-type colony morphology to the tlo null mutant PMID:38048294
- YEA4: null, homozygous diploid, systematic mutation set, solid Spider medium, Morphology (M) score represents relative sizes of central and peripheral regions of colony PMID:20543849
- HET1: null, homozygous diploid, systematic mutation set, solid Spider medium, Morphology (M) score represents relative sizes of central and peripheral regions of colony PMID:20543849
- CAALFM_C106250WA: null, homozygous diploid, systematic mutation set, solid Spider medium, Morphology (M) score represents relative sizes of central and peripheral regions of colony PMID:20543849
- SSU1: null, homozygous diploid, systematic mutation set, solid Spider medium, Morphology (M) score represents relative sizes of central and peripheral regions of colony PMID:20543849
- CAALFM_C601300WA: null, homozygous diploid, systematic mutation set, solid Spider medium, Morphology (M) score represents relative sizes of central and peripheral regions of colony PMID:20543849
- CAALFM_C208620WA: null, homozygous diploid, systematic mutation set, solid Spider medium, Morphology (M) score represents relative sizes of central and peripheral regions of colony PMID:20543849
- GIS2: null, homozygous diploid, systematic mutation set, solid Spider medium, Morphology (M) score represents relative sizes of central and peripheral regions of colony PMID:20543849
- SAC7: null, homozygous diploid, systematic mutation set, solid Spider medium, Morphology (M) score represents relative sizes of central and peripheral regions of colony PMID:20543849
- NGS1: null, homozygous diploid, systematic mutation set, solid Spider medium, Morphology (M) score represents relative sizes of central and peripheral regions of colony PMID:20543849
- CAALFM_C700840CA: null, homozygous diploid, systematic mutation set, solid Spider medium, Morphology (M) score represents relative sizes of central and peripheral regions of colony PMID:20543849
- CAALFM_C111580WA: null, homozygous diploid, systematic mutation set, solid Spider medium, Morphology (M) score represents relative sizes of central and peripheral regions of colony PMID:20543849
- CAALFM_CR07250CA: null, homozygous diploid, systematic mutation set, solid Spider medium, Morphology (M) score represents relative sizes of central and peripheral regions of colony PMID:20543849
- SAP9: null, homozygous diploid, systematic mutation set, solid Spider medium, Morphology (M) score represents relative sizes of central and peripheral regions of colony PMID:20543849
- CAALFM_C405970WA: null, homozygous diploid, systematic mutation set, solid Spider medium, Morphology (M) score represents relative sizes of central and peripheral regions of colony PMID:20543849
- YWP1: null, homozygous diploid, systematic mutation set, solid Spider medium, Morphology (M) score represents relative sizes of central and peripheral regions of colony PMID:20543849
- SPR1: null, homozygous diploid, systematic mutation set, solid Spider medium, Morphology (M) score represents relative sizes of central and peripheral regions of colony PMID:20543849
- PRK1 (serine/threonine protein kinase): null, homozygous diploid, systematic mutation set, solid Spider medium, Morphology (M) score represents relative sizes of central and peripheral regions of colony PMID:20543849
- CAALFM_C603310WA: null, homozygous diploid, systematic mutation set, solid Spider medium, Morphology (M) score represents relative sizes of central and peripheral regions of colony PMID:20543849
